# exonuclease activity

Organism: Nakaseomyces glabratus CBS 138
Source: Gene Ontology annotations
Aspect: molecular function
Evidence codes: IEA electronic annotation

Catalysis of the hydrolysis of ester linkages within nucleic acids by removing nucleotide residues from the 3' or 5' end.

Genes annotated directly: enables, IEA (5):
CAGL0I07931g, CAGL0L10120g, CAGL0G00374g, CAGL0M11638g, CAGL0L05874g

Further genes annotated to more specific terms (11):
- CAGL0M05577g
- CAGL0K11506g
- CAGL0J04356g
- POP2 (CCR4-NOT core DEDD family RNase subunit POP2)
- CAGL0H03355g
- CAGL0J04928g
- CAGL0H06149g
- CAGL0E02585g
- CAGL0C01925g
- CAGL0M11220g
- CAGL0H04411g

Identifier: GO:0004527
Parent terms: is a nuclease activity; is a hydrolase activity, acting on ester bonds
Child terms with annotated genes: phosphodiesterase I activity (1); DNA exonuclease activity (4); RNA exonuclease activity (6); 3'-5' exonuclease activity (6); 5'-3' exonuclease activity (3)
